Compound: VU0467485
Species: Homo sapiens
Database: Probes & Drugs

Targets (17):
- CHRM4 (cholinergic receptor muscarinic 4): biochemical pActivity 7.1; cellular pActivity 7.1
- GABRA1 (gamma-aminobutyric acid type A receptor subunit alpha1): biochemical pActivity 5.92
- GABRA2 (gamma-aminobutyric acid type A receptor subunit alpha2): biochemical pActivity 5.92
- GABRA3 (gamma-aminobutyric acid type A receptor subunit alpha3): biochemical pActivity 5.92
- GABRA4 (gamma-aminobutyric acid type A receptor subunit alpha4): biochemical pActivity 5.92
- GABRA5 (gamma-aminobutyric acid type A receptor subunit alpha5): biochemical pActivity 5.92
- GABRA6 (gamma-aminobutyric acid type A receptor subunit alpha6): biochemical pActivity 5.92
- GABRB1 (gamma-aminobutyric acid type A receptor subunit beta1): biochemical pActivity 5.92
- GABRB2 (gamma-aminobutyric acid type A receptor subunit beta2): biochemical pActivity 5.92
- GABRB3 (gamma-aminobutyric acid type A receptor subunit beta3): biochemical pActivity 5.92
- GABRD (gamma-aminobutyric acid type A receptor subunit delta): biochemical pActivity 5.92
- GABRE (gamma-aminobutyric acid type A receptor subunit epsilon): biochemical pActivity 5.92
- GABRG1 (gamma-aminobutyric acid type A receptor subunit gamma1): biochemical pActivity 5.92
- GABRG2 (gamma-aminobutyric acid type A receptor subunit gamma2): biochemical pActivity 5.92
- GABRG3 (gamma-aminobutyric acid type A receptor subunit gamma3): biochemical pActivity 5.92
- GABRP (gamma-aminobutyric acid type A receptor subunit pi): biochemical pActivity 5.92
- GABRQ (gamma-aminobutyric acid type A receptor subunit theta): biochemical pActivity 5.92
